protein folding in endoplasmic reticulum
Dictyostelium discoideum, Gene Ontology annotations

A protein folding process that takes place in the endoplasmic reticulum (ER). Secreted, plasma membrane and organelle proteins are folded in the ER, assisted by chaperones and foldases (protein disulphide isomerases), and additional factors required for optimal folding (ATP, Ca2+ and an oxidizing environment to allow disulfide bond formation).

Identifier: GO:0034975
Synonyms: oxidative protein folding; protein folding in ER
Parent terms: is a protein folding
Aspect: biological process
Evidence codes: IBA biological aspect of ancestor; IEA electronic annotation

Genes annotated directly (3):
- DDB_G0282313 (heat shock protein DnaJ family protein): involved in, IBA
- DDB_G0288849 (hypothetical protein): involved in, IEA; IBA
- dnajc3 (DNAJ heat shock N-terminal domain-containing protein): involved in, IBA
